Organism: Homo sapiens
Source: Enrichr library huMAP
Set type: proteins that physically interact with the named protein or belong to its complex
Resource: http://proteincomplexes.org/

Genes (51):
ACIN1, ARGLU1, BCLAF1, CD2BP2, CDC73, CPSF6, DDX17, DDX3X, DDX46, DDX5, DHX15, DHX9, EFTUD2, HNRNPM, KPNB1, LMNB1, LOC102724594, LUC7L3, MSH6, NCBP1, PPIG, PRP4K, PRPF40A, PRPF8, PSIP1,
RAN, RANBP2, RBM25, RBM39, RNPS1, SNRNP200, SNRPA, SNRPD2, SNU13, SREK1, SRRM1, SRRM2, SRRT, SRSF1, SRSF11, SRSF3, SRSF4, SRSF5, SRSF6, SRSF7, SRSF9, TCERG1, THOC2, TRA2B, U2AF2,
U2SURP

Gene set: PUF60
